# Aortic Aneurysm

Organism: Homo sapiens
Source: Harmonizome dataset DisGeNET Gene-Disease Associations
Set type: disease
Association: gene-disease associations curated from genetic association studies
Measurement: genetic association by data aggregation from genome-wide association and other genetic association studies

An aortic disease that is characterized by an enlargement (dilation) of the aorta to greater than 1.5 times normal size. (Human Disease Ontology, DOID_3627)

Genes (655):
AAAS ABCA1 ABCC11 ABCC6 ABCC8 ABO ACCS ACE ACE2 ACLY ACR ACSS2 ACTA2 ACTB ACVRL1 ADAM10 ADAM17 ADAM8 ADAMTS1 ADAMTS3 ADAMTS4 ADAMTS5 ADAMTS7 ADAMTS8 ADAR
ADCY10 ADIPOQ ADM ADM2 ADRA2B ADRB2 AEBP1 AGER AGT AGTR1 AGTR2 AHCY AHSA1 AIM2 AIMP2 AKT1 ALDH18A1 ALOX5 ALOX5AP ANGPT1 ANGPT2 ANGPTL2 ANKRD44 ANXA2 AOC3
AP2A1 APLN APOA1 APOE APOH APRT AQP1 AR ARF1 ARFGEF2 ARG1 ARHGAP18 ARHGEF2 ARIH1 ARMH1 ARR3 ARSA ARSI ATG5 ATG7 ATM ATP7A AVP BAK1 BAX
BCL2 BCR BGN BICD1 BLVRA BMAL1 BMP2 BTBD8 BTK C12orf57 C3 CAD CARD8 CASP1 CASP4 CASP5 CASP8 CASR CAT CAV1 CCL11 CCL18 CCL2 CCL20 CCL4
CCL4L1 CCL4L2 CCL8 CCN2 CCN3 CCR2 CCR5 CCR6 CCR7 CD14 CD19 CD1D CD22 CD28 CD36 CD38 CD40 CD40LG CD44 CD59 CD68 CD69 CD8A CDH5 CDKN2A
CDKN2B CETP CGA CHDH CHRNG CMA1 CNN2 CNTN3 COL18A1 COL1A1 COL1A2 COL3A1 COL5A2 COMP COQ8B CORT CPB2 CREBBP CRISP2 CRK CRKL CRP CSF1 CSF2 CST3
CSTB CTLA4 CTNNB1 CTSA CTSB CTSC CTSH CTSK CTSL CTSS CX3CL1 CX3CR1 CXADR CXCL12 CXCL16 CXCL8 CXCR1 CXCR2 CXCR4 CXCR6 CYBB CYP19A1 CYP2J2 CYSLTR1 DAB2IP
DCN DCTN4 DDIT3 DECR1 DHFR DHX40 DNASE1 DNMT1 DNMT3A DPP4 DUOX1 DUOX2 DYM E2F4 EBI3 EBNA1BP2 EDN1 EFEMP2 EFNA5 EGF EGFR EGLN2 EGLN3 EGR1 EHF
EHMT1 EIF4E ELANE ELAVL2 ELN EP300 ERBB2 ERG ERMARD ESR1 ESR2 ETS1 EZH2 F10 F3 FABP4 FAM3D FASLG FBLN2 FBLN5 FBN1 FBN2 FCER1A FCGR2B FCGR3A
FCGR3B FCGRT FCN3 FGF2 FGF23 FLNA FLNB FLT1 FN1 FOS FOSB FOXE3 FOXO1 FOXO4 FOXP3 FSD1 FSD1L GAA GABPA GAPDH GCG GDF15 GLI2 GLP1R GNG2
GPT GPX4 GRAP2 GTF2H1 GYPA GYPB GYPE GZMB HBEGF HCAR2 HCST HDAC1 HDAC5 HES1 HEY2 HGD HIF1A HLA-A HLA-B HLA-DOA HLA-DQA1 HLA-DRB1 HLA-DRB3 HLA-G HMGB1
HMGCR HMOX1 HNF4A HP HPGD HPN HPSE HSP90B1 HSPA5 HSPD1 HSPG2 IARS1 IARS2 ICAM1 ICAM2 IFIH1 IFNA1 IFNA13 IFNG IL10 IL12B IL13 IL17A IL17D IL18
IL18R1 IL1A IL1B IL1R1 IL1RN IL2 IL23A IL27 IL2RA IL33 IL4 IL6 IL6R IL9 ISG20 ITGAM ITGAX ITGB2 JUN JUNB JUND KAT2B KAT6A KAT6B KAT8
KHDRBS1 KLF15 KLF4 KLF5 KLHL35 KLK1 KRAS KRTDAP KYNU LANCL1 LCN2 LDLR LEP LGALS3 LOX LOXL1 LPA LRP1 LRP10 LRP5 LTA4H LTB LTB4R LTBP3 LTBP4
LTC4S LYVE1 MAP1B MAP1LC3B MAPK1 MAPK14 MAPK3 MAPK8 MAS1 MAT2A MBD2 MBD4 MCAM MCAT MCF2L2 MCTS1 MDK MED18 MFAP1 MFAP4 MFAP5 MIF MMP1 MMP10 MMP12
MMP13 MMP14 MMP17 MMP2 MMP3 MMP7 MMP8 MMP9 MMRN1 MNDA MOK MPO MPRIP MSC MT-CO1 MT-CO2 MT-CO3 MT-ND1 MT-ND4 MT-ND5 MT-ND6 MTHFD1 MTHFR MTOR MTRR
MUC5AC MYDGF MYH10 MYH11 MYH3 MYLK MYO9B MYRF NCF1 NCOR1 NDE1 NEDD4L NF1 NFE2L2 NFIB NFKB1 NHS NKTR NLRP3 NOD2 NONO NOS2 NOS3 NOTCH1 NOTCH3
NOX1 NOX4 NPPB NR1I3 NR3C2 NR4A3 NRAS NSMCE2 NTN1 NUP62 OPN1LW OSCP1 OSR1 P2RY12 PADI4 PAG1 PARP1 PCBP4 PCIF1 PCSK9 PCYT1A PDE3B PDGFA PDGFD PDPN
PECAM1 PEPD PF4 PGR PHC1 PIK3CA PIK3CB PIK3CD PIK3CG PIN1 PLA2G10 PLA2G15 PLA2G7 PLAAT4 PLAT PLAU PLG POLDIP2 POSTN POTEF PPARA PPARG PPARGC1A PPIA PPP1R12A
PPP1R42 PRDX1 PRDX2 PRKAA1 PRKAA2 PRKAB1 PRKAR1A PRKCB PRKG1 PROC PRPF31 PRSS55 PRTN3 PSMB8 PSMD7 PTEN PTGER4 PTGES PTGS2 PTH PTK2B PTPN22 PTPRC PTX3 PXDN
PYCARD RABEPK RALBP1 RASA1 RBBP8 RBM45 RBM8A RECK REN RENBP RETN RGS1 RGS6 RIGI RIN2 RIPK1 RIPK3 RNASE13 RNASEH2A RNASEH2B RNASEH2C RNF19A ROBO3 ROBO4 RPSA
RTN4 RUNX2 S100A12 S100A8 S100A9 SAMHD1 SCO2 SDC1 SELENOP SELL SELP SERPINA1 SERPINA3 SERPINA5 SERPINB2 SERPINE1 SERPINE2 SERPINF1 SERPINF2 SETD2 SHBG SIRT1 SKI SLC16A1 SLC25A24
SLC25A37 SLC28A3 SLC29A2 SLC2A10 SLC30A8 SLC33A1 SLC5A2 SLPI SMAD2 SMAD3 SMAD4 SMAD6 SMARCA4 SMUG1 SMYD2 SOD1 SOD2 SORT1 SOST SOX9 SPARCL1 SPATC1L SPG7 SPP1 SPZ1
SQSTM1 SRD5A1 SRFBP1 SRY STAMBPL1 STARD7 STAT1 STAT3 STAT5A STAT5B STIM1 STK11 TAB2 TAF1 TAGLN TBX20 TDRD10 TFAP2A TGFB1 TGFB2 TGFB3 TGFBR1 TGFBR2 THBD THBS1
TIMP1 TIMP2 TIMP3 TIMP4 TIRAP TK1 TLR2 TLR3 TLR4 TM7SF2 TMSB4X TMTC3 TNC TNF TNFAIP6 TNFRSF11B TNFSF14 TP53 TP63 TREX1 TRIM13 TRIP13 TRPV1 TSC2 TSHZ1
TSPYL2 TWIST1 TXN TYMS TYROBP TYRP1 UCP2 UHRF1 UMOD UQCRFS1 UTS2 UTS2R VCAM1 VCAN VDR VEGFA VIM VKORC1 VPS51 VTN VWF WDTC1 XBP1 XYLT1 ZBTB16
ZC3H12A ZGLP1 ZIC3 ZNF148 ZNF335

Link: https://www.disgenet.org/browser/0/1/0/C0741160
